Kinome_2644
Homo sapiens, DSigDB

Evidence: kinase inhibitor profiling, Roche panel

Targets (1):
- AURKB (aurora kinase B): Ki 10.0 nM
